abnormal cardiovascular system physiology
Rattus norvegicus, Rat Genome Database, Mammalian Phenotype annotations

any functional anomaly of the heart or vascular tissue

Identifier: MP:0001544
Synonyms: abnormal cardiovascular function; abnormal circulatory system physiology; circulatory system physiology abnormalities; heart/cardiovascular system: other functional anomalies; other abnormal cardiovascular system physiology
Parent terms: is a cardiovascular system phenotype
Child terms with annotated genes: abnormal systemic arterial blood pressure (73); abnormal response to cardiac infarction (1); abnormal blood circulation (11); abnormal cardiac muscle contractility (7); abnormal impulse conducting system conduction (3); abnormal pulmonary pressure (3); abnormal cardiac muscle relaxation (2); abnormal heartbeat (9); abnormal myocardial fiber physiology (1); abnormal heart ventricle pressure (7); abnormal blood pressure regulation (5); abnormal heart echocardiography feature (1); abnormal heart valve physiology (1); abnormal vasculature physiology (23)

Genes whose perturbation gives this phenotype (1):
- Kcnq1 (potassium voltage-gated channel subfamily Q member 1): PMID:16368876

Further genes annotated to more specific terms (106):
Abcb1a, Abcc2, Ackr5, Adamts16, Add1, Add3, Adora2b, Ahr, Alms1, Apc, Apoe, Astn1, Bmal1, Brinp2, Btg2, C3, Camk2n1, Ccdc39, Ccdc85c, Ccl2, Cd247, Cd36, Cfb, Chi3l1, Chit1,
Clcn6, Cop1, Crh, Cyp11b1, Ddah1, Ddx52, Dmd, Dusp5, Ednra, Ednrb, Egln1, Epha2, Etnk2, F8, Fmod, Gla, Glp1r, Gper1, Gpr37l1, Hmox1, Hsd11b2, Htr7, Hvcn1, Il1rl2, Il36rn,
Ipo9, Kcnj1, Kcnj16, Kcnk3, Kcnmb1, Kdr, Lepr, Lgr6, Mc4r, Mgat5, Mir29b1, Mmp2, Mmp9, Mybph, Myh7b, Ncf2, Nckap5, Nfe2l2, Nox4, Nppa, Nppb, Npr1, Nr2f2, Optc, P2rx7,
Pappa2, Plekha6, Plekha7, Plod1, Prelp, Psme2-ps1, Ptprv, Rag1, Rarres2, Ren, Resp18, Rffl, Rnpep, Sh2b3, Shc1, Slc39a12, Slc6a4, Sod3, Sox13, Spon2, Syt2, Tmem163, Tmem67, Tnf, Tnnt2,
Tnr, Tph2, Ttn, Tuba1c-ps1, Ubd, Wars2
